MAPK cascade
Danio rerio, Gene Ontology annotations

An intracellular protein kinase cascade containing at least a MAP kinase (MAPK). It starts with the activation of a MAP3K, and the consecutive activation of a MPK2K and a MAPK. The cascade can also contain an additional tier: the upstream MAP4K. The kinases in each tier phosphorylate and activate the kinase in the downstream tier to transmit a signal within a cell.

Identifier: GO:0000165
Synonyms: MAP kinase cascade; MAP kinase kinase kinase cascade; MAPK signal transduction; MAPKKK cascade; mitogen-activated protein kinase cascade
Parent terms: is a intracellular signaling cassette
Child terms with annotated genes: JNK cascade (10); p38MAPK cascade (5); stress-activated MAPK cascade (1); ERK1 and ERK2 cascade (1)
Aspect: biological process
Evidence codes: IBA biological aspect of ancestor; IDA direct assay; IEA electronic annotation

Genes annotated directly (1):
- smpd2a (sphingomyelin phosphodiesterase 2a): acts upstream of or within, IDA PMID:25168245

Genes annotated directly: involved in, IBA (18):
map2k6, raf1b, map2k4b, map3k22, taok1a, map3k14b, mink1, map3k1, si:ch211-171h4.3, tnika, map3k2, raf1a, map3k14a, map3k3, braf, taok2a, si:zfos-2326c3.2, si:dkey-8e10.3

Genes annotated directly: involved in, IEA (35):
akap13b, cdk21, gdnfa, gfra1a, map2k4a, map3k10, map3k13, map3k15, map3k21, map3k4, map3k5, map3k7, map3k9, map4k1, map4k3a, map4k3b, map4k5, mapk10, mapk12a, mapk13, mapk15, mapk3, mapk7, mapk8ip3, mtmr8,
nlk2, pbk, pea15, rap1b, ripk3, sh3rf1, si:ch211-1i11.3, si:dkey-17m8.1, spag9a, spag9b

Further genes annotated to more specific terms (11):
- mapk9 (mitogen-activated protein kinase 9)
- map3k12 (mitogen-activated protein kinase kinase kinase 12)
- mapk8ip1b (mitogen-activated protein kinase 8 interacting protein 1b)
- mapk8ip1a (mitogen-activated protein kinase 8 interacting protein 1a)
- map3k20a (mitogen-activated protein kinase kinase kinase 20a)
- mapk14a (mitogen-activated protein kinase 14a)
- mapk8ip2 (mitogen-activated protein kinase 8 interacting protein 2)
- itgb1a (integrin subunit beta 1a)
- tgfb1b (transforming growth factor, beta 1b)
- mapk8b (mitogen-activated protein kinase 8b)
- mapk14b (mitogen-activated protein kinase 14b)
